Organism: Rattus norvegicus
Source: Gene Ontology annotations
Aspect: biological process
Evidence codes: IDA direct assay; IMP mutant phenotype

Genes annotated directly (3):
- Ghrl (ghrelin and obestatin prepropeptide): involved in, IDA PMID:15890336; IDA PMID:21874246
- Ghsr (growth hormone secretagogue receptor): involved in, IMP PMID:15890336; IMP PMID:21874246
- Kit (KIT proto-oncogene receptor tyrosine kinase): involved in, IMP PMID:7542218

GO term: positive regulation of small intestine smooth muscle contraction
Any process that activates or increases the frequency, rate or extent of small intestine smooth muscle contraction.
Identifier: GO:1904349
Synonyms: up regulation of small intestine smooth muscle contraction; up-regulation of small intestine smooth muscle contraction; upregulation of small intestine smooth muscle contraction
Parent terms: is a positive regulation of gastro-intestinal system smooth muscle contraction; is a regulation of small intestine smooth muscle contraction
Regulates: positively regulates small intestine smooth muscle contraction
